negative regulation of rDNA heterochromatin formation
Homo sapiens, Gene Ontology annotations

Any process that decreases the rate, frequency, or extent of ribosomal DNA heterochromatin formation.

Identifier: GO:0061188
Synonyms: negative regulation of ribosomal DNA heterochromatin assembly; negative regulation of ribosomal DNA heterochromatin formation
Parent terms: is a negative regulation of heterochromatin formation; is a regulation of rDNA heterochromatin formation
Regulates: negatively regulates rDNA heterochromatin formation
Aspect: biological process
Evidence codes: IDA direct assay; IEA electronic annotation; IMP mutant phenotype

Genes annotated directly (2):
- PHF2 (PHD finger protein 2): involved in, IMP PMID:20129925; IEA
- PHF8 (PHD finger protein 8): involved in, IDA PMID:20208542; IEA
